GO term: positive thymic T cell selection
Species: Macaca mulatta
Database: Gene Ontology annotations
Description: The process of sparing immature T cells in the thymus which react with self-MHC protein complexes with low affinity levels from apoptotic death.
Identifier: GO:0045059
Synonyms: positive thymic T lymphocyte selection; positive thymic T-cell selection; positive thymic T-lymphocyte selection
Parent terms: is a positive T cell selection; is a thymic T cell selection
Aspect: biological process
Evidence codes: IBA biological aspect of ancestor; IEA electronic annotation

Genes annotated directly (5):
- CD3D (CD3 delta subunit of T-cell receptor complex): involved in, IBA; IEA
- CD3E (CD3 epsilon subunit of T-cell receptor complex): involved in, IBA
- CD3G (CD3 gamma subunit of T-cell receptor complex): involved in, IBA
- SHH (sonic hedgehog signaling molecule): involved in, IEA
- ZAP70 (zeta chain of T cell receptor associated protein kinase 70): involved in, IEA
